Gene set: TE8
Species: Homo sapiens
Database: Harmonizome dataset CCLE Cell Line Gene Mutation Profiles
Description: A immortal human esophagus-derived cell line cell that has the characteristics: Human cell line derived from esophageal cancer. Moderately differentiated squamous cell carcinoma. TKG0259(Deposited from Tohoku Univ.). (Cell Line Ontology, CLO_0051371)
Set type: cell line
Association: gene-cell line associations by mutation of gene in cell line
Measurement: gene mutation by hybrid capture sequencing

Genes (79):
OXSR1 ADGRG4 PDE4DIP EIF4G1 MRTFA ILK NCAM1 CLTCL1 TRPS1 LTBR ITPR2 DGKB RAPGEF2 MAP3K14 AAK1 FLI1 DSTYK NEK9 TP53 GRIA3 TYK2 TP53BP1 AKAP12 PDCD11 RPS6KL1
MSH6 HIF1A DPYD RAG1 CACNB2 CDK11B TG PDGFA ALPK1 NR1H2 PAX3 TLK1 EGFR TTN NOTCH1 MET VEGFC ARHGEF10 MAML3 PRKDC CTBP2 RPS6KA5 ABCC3 NFIA FH
FBN2 KSR2 NEK3 TTBK2 KLK7 POU5F1 ADAM28 PIK3CD CEP43 NPR1 CDKL2 CYP2B6 CYP1B1 PDK4 TTBK1 CNTN6 TNK2 PIK3C2G FLT4 AGAP2 PMS1 FN1 MYLK MAP3K20 CREBBP
KMT2C ALS2 FANCI GUCY2C
